Organism: Mus musculus
Source: Enrichr library Allen Brain Atlas
Set type: genes expressed above or below the brain average in a brain structure
Resource: http://www.brain-map.org/

Up-regulated or higher (301):
Mefv Fancb CSHL1 P2rx3 Nkain4 Mmp20 Psmb8 Actbl2 Cyb5d1 Adam28 Grap Pex13 Rptn Dnase1l3 Pmp22 Pip Gfra4 Klhl25 Hmg20b Krt79 Svopl Ankrd2 Adhfe1 D2hgdh Tnnt1
Figla Tmem101 Tsen2 Fbxo30 Depdc1b Lypd5 Rnase13 Rlbp1 Mogat1 Sstr5 Mogat2 Nhlrc3 C2ORF76 Sh2d4a Rab17 Bpifc KIAA1751 Chad Apoh Trappc6a S100b Sdcbp2 Etaa1 Mab21l1 Agbl3
Antxr2 Or4b1 Slc50a1 Ctse Vangl2 Zswim3 Il12rb1 Cd320 Lrrc14b Myo1c Cd74 P2ry10 G6pc2 Pcgf5 Serpine1 Rpe65 Or13d1 Gbp4 P2ry2 Klrg2 Or1b1 Hydin Iapp G3bp1 Cldn18
Pnpla2 Mmp14 Dctd Nup42 Tmem129 Parvg Hgd Proc Peds1 Lipm Myom1 Colec12 Mettl21a OR11A1 Crispld2 Chic2 Grhpr Plin5 Aebp1 Ifrd2 Lpar5 Cst8 Accs Ppl Gjd3
Snapc5 Rinl Agxt Col13a1 Gcgr Tmem215 Cripto Pign Cdc42ep1 Aqp9 Sox18 Gch1 Rnase6 Tcf15 Syde1 Marchf3 Gnmt Ints9 Ermap Cngb3 Spata16 C3ORF30 Cav1 Ybey Gabrp
Hyal3 Or51i1 Cd177 Fasl Cst6 Chst9 Ubl4b Rgr ZNF420 Tnfrsf11b Gjb5 Nox4 Icam2 CST9L Slc22a6 Birc3 Nipbl Or8i2 Lck Dnmt3l Upk1b Bgn Capn9 Plcxd3 Masp2
Rcc1l Scp2 Rhbdf2 Mmp11 Gjb1 Cdk1 Tagln2 C9ORF152 Myo1f Slc44a4 Il1rl1 Hibch Nr0b1 Nsun3 Med8 Gtf2a2 Stat2 Cdx4 Det1 Plac1 Nlrp5 Tmem150b Kdm2b Mtmr10 Adamts13
Trim36 C5ORF28 Il1r2 Cdca7 Prdm9 SERPINB1 Kctd5 Cyp2e1 Ccr10 Cdc42ep5 Gfpt2 Paqr3 Kif16b Gfap Ucn3 Icam4 Zfp82 Tmcc3 Hmgcs2 Frrs1 Cyp1a2 Slamf7 Slc13a3 Plin3 Ell3
Cntd1 Kcng2 TPD52L3 Dmrt3 Cacng1 Tspo2 Fkbp11 Ccr2 Rabl3 Uhrf1 Bcl2l10 Emx2 Kcnq4 Hes6 Angpt1 Erich1 Slc5a11 Cimap1c Tinagl1 Lama5 Nedd9 Xaf1 Fanci Dppa4 Gimap6
Ftcd Mnd1 Nek5 Myh3 Ctnnal1 Cyp1b1 Gsc Plpp2 Ino80c Ccrl2 Nkd1 C2cd3 Elof1 Aoah Hsd17b2 C1ORF228 Pfn4 Gpc6 Mcat Rasip1 Litaf Usp25 Stk24 Slc22a1 Slc16a12
Mylk Adcy7 Pla2r1 Mthfd2 Kcnk5 Efemp2 Rnf183 Foxh1 Ddx21 Tsga10ip Plek2 Vav1 Lyzl4 Ccnb1 Mettl4 Alppl2 Lox Fitm1 Bet1 Ldlrap1 Pdzk1 Vwa1 Mfng Tmem150a Asgr2
Tmprss11d Scn3a Fbxl18 Tnni3 Dnase2a Nrn1l Cdh5 Ahnak Lrrc18 Zfp263 Grap2 Rnase4 ZNF595 Cdc25a Or51f2 St6galnac1 Impa2 Tmem213 Gpr84 Upk1a Lix1 ACSM2A Mak16 Myo5c Arl14
Csn2

Down-regulated or lower (300):
Abhd14a, Actr1b, Adarb2, Adgrf1, Adgrf5, Agap2, Ajap1, Alg6, Amn1, Ankrd13d, Ankrd46, Ankrd52, Ankrd6, Anks1b, Arl4a, Asah1, Astn1, Atg2b, Atp2b1, Atp6ap1, Atxn7l1, Aurkaip1, Avpr1a, Bbx, Bcl11a,
Bex4, Bpnt1, C17ORF70, C19ORF68, C1ORF21, C1ORF95, Ca11, Ca8, Casd1, Cbln4, Ccdc117, Ccdc27, Ccdc47, Ccnd1, Cdk10, Celf3, Chd8, Clk2, Clpx, Clu, Cnot10, Cnot8, Cnpy3, Cntfr, Cntnap3,
Cpsf4, Cpsf6, Cpsf7, Cramp1, Crhr2, Crmp1, Crocc, Crtc3, Csde1, Cxcl14, Cyb5r4, Cyc1, Dbnl, Dcaf7, Dctn4, Ddost, Dicer1, Dlg2, Dnajc17, Dnajc6, Dnm1, Dpep2, Dph3, Dpy19l3, Dtx2,
Dtx3, Dusp9, Eapp, Ehd2, Eid2b, Eif2s2, Epgn, Epha6, Ereg, Evx1, Faf2, Fam117b, Fam124a, Fam53c, Fbxl16, Fbxl19, Flrt3, Foxl1, Foxn2, Fxyd7, Gabbr1, Galntl6, Galr2, Garnl3, Gas2l1,
Gas2l3, Gdf1, Glt6d1, Gnl3l, Gorasp2, Got1l1, Gpr142, Gpr19, Gprasp1, Grb14, Grb2, Gria4, Grik5, Grip1, Grm7, Gucy1b1, Hdgfl2, Hnrnpc, Hpcal4, Hprt1, Hspa2, Huwe1, Ica1l, Iglon5, Il20,
Ip6k2, Ipo5, Kat8, Kcna4, Khsrp, Kynu, Lax1, Ldb1, Ldha, Lin7c, Lin9, Lmbrd2, Lrpap1, Lrrc8d, Lrrn2, Lsm10, Luc7l3, Map3k12, Map3k5, Matk, Meaf6, Meig1, Mettl9, Mfsd12, Mier2,
Mpig6b, Mta1, Mtch1, Mtmr3, Myo9b, Napa, Nbea, Ndufa7, Ndufb10, Nell2, Ngrn, Nlgn2, Nlgn3, Nop58, Nprl3, Npy, Nqo1, Nr2f2, Nt5dc3, Nt5m, Ntaq1, Numbl, Nup153, Opn4, Or4m1,
Pacc1, Pakap, Park7, Pcdha11, Pcdha7, Pcdhga11, Pcdhgb6, Pcsk2, Pcsk4, Phf13, Phf3, Pja1, Ppic, Ppp1r16a, Ppp3ca, Prdm10, Prex1, Prkce, Prpf38b, Psd, Psmd8, Psme1, Psme3ip1, Ptpn5, Ptprn,
Ptprn2, Pum2, Qsox2, Rab12, Rab14, Rab3c, Ralgapb, Ramp2, Rb1, Rbbp9, Rbfox2, Rcan1, Reps1, Rfx6, Rhbdl3, Rnf215, Rpl30, Rprm, Rps26, Safb, Sbf2, Scap, Sdhb, Sema6c, Setx,
Sez6l, Sfpq, Sgsm2, Sh3rf1, Slc1a3, Slc22a23, Slc2a13, Slc35d1, Slc35f1, SLCO6A1, Slitrk3, Snx30, Spcs2, Spg21, Spint2, Spock3, Srek1, Srp72, Srpk2, Srsf11, Srsf3, Ssbp3, Ssr4, Stard7, STRA13,
Stx12, Sub1, Sugp2, Susd4, Syn2, Synj2bp, Synpo, Taf6, Tbk1, Tceal6, Tcf20, Tet1, Tet2, Thsd1, Timm13, Tk2, Tlr9, Tmem236, Tmem54, Tmem68, Tob1, Trio, Trmt112, Trub1, Tusc3,
Txlnb, Uba2, Uba1, Uhrf2, Upf3a, Usp22, Utp15, Utp18, Wasf1, Wdr77, Xkr9, Zbtb2, Zcchc18, Zdhhc17, Zeb1, Zer1, Zfp207, Zfp628, Zfp664, Zfyve27, Zmym3, Zmynd8, ZNF3, Zw10, Zwint

Set: r2 part of ventral lateral lemniscal nucleus
